Transcription factor: Rel (Rel proto-oncogene, NFKB subunit)
Species: Mus musculus
Database: DoRothEA
Confidence scale: A (highest, curated) to E (lowest, predicted from motifs or co-expression)

Confidence A, negative mode of regulation (2):
Ephb2 Il6

Confidence A, positive mode of regulation (18):
- Nfkbia (nuclear factor of kappa light polypeptide gene enhancer in B cells inhibitor, alpha)
- F3 (coagulation factor III, tissue factor)
- Crp (C-reactive protein, pentraxin-related)
- Il2 (interleukin 2)
- Sele (selectin, endothelial cell)
- Ifng (interferon gamma)
- Il2ra (interleukin 2 receptor, alpha chain)
- Ccl2 (C-C motif chemokine ligand 2)
- Cd40lg (CD40 ligand)
- Birc3 (baculoviral IAP repeat-containing 3)
- Csrp1 (cysteine and glycine-rich protein 1)
- Csf2 (colony stimulating factor 2 (granulocyte-macrophage))
- Ier3 (immediate early response 3)
- Il1b (interleukin 1 beta)
- Tnfaip3 (tumor necrosis factor, alpha-induced protein 3)
- Il12b (interleukin 12b)
- Icam1 (intercellular adhesion molecule 1)
- Ccl5 (C-C motif chemokine ligand 5)
